Fc-epsilon receptor I complex
Xenopus laevis, Gene Ontology annotations

A protein complex composed of an Fc-epsilon RI alpha chain and an Fc-epsilon RI gamma chain dimer with or without an Fc-episilon RI beta chain and additional signaling components. The complex functions primarily as an activating receptor for IgE.

Identifier: GO:0032998
Synonyms: FceRI complex
Parent terms: is a Fc receptor complex
Aspect: cellular component
Evidence codes: IEA electronic annotation

Genes annotated directly (2):
- fcrg.L (FcRgamma subunit L homeolog): part of, IEA
- fcrg.S (FcRgamma subunit S homeolog): part of, IEA
